C11orf24
Homo sapiens, miEAA, miRTarBase mature

microRNAs (37):
- hsa-miR-497-5p
- hsa-miR-373-5p
- hsa-miR-424-5p
- hsa-miR-767-5p
- hsa-miR-7-5p
- hsa-miR-500a-3p
- hsa-miR-25-3p
- hsa-miR-29b-2-5p
- hsa-miR-6838-5p
- hsa-miR-367-3p
- hsa-miR-92a-3p
- hsa-miR-32-5p
- hsa-miR-548e-5p
- hsa-miR-133a-3p
- hsa-miR-6843-3p
- hsa-miR-6828-5p
- hsa-miR-524-5p
- hsa-miR-186-5p
- hsa-miR-6848-3p
- hsa-miR-133b
- hsa-miR-6079
- hsa-miR-15a-5p
- hsa-miR-92b-3p
- hsa-miR-363-3p
- hsa-miR-372-5p
- hsa-miR-5087
- hsa-miR-16-5p
- hsa-miR-195-5p
- hsa-miR-616-5p
- hsa-miR-520d-5p
- hsa-miR-371a-5p
- hsa-miR-3614-5p
- hsa-miR-193b-3p
- hsa-miR-371b-5p
- hsa-miR-671-5p
- hsa-miR-15b-5p
- hsa-miR-4517
